# cellular response to starvation (GO:0009267)

Organism: Caenorhabditis elegans
Source: WormEnrichr library GO Biological Process GeneRIF Predicted zscore
Set type: genes predicted for the term from their co-expression with genes already linked to it

Genes (200):
fbxc-51, bath-9, Y39G10AR.11, gogo-1, spc-1, tres-1, sop-2, daf-3, vab-1, sax-3, rnp-1, skr-19, C05D9.7, dct-1, nsy-1, F18H3.4, hpk-1, ZK484.3, F53C3.6, Y43F8C.3, epg-7, mec-8, R06C1.6, EEED8.15, atf-6,
alr-1, T26C12.3, lsy-22, htz-1, arrd-4, pde-3, dpy-21, fbxc-40, lron-11, T24B8.3, atf-7, mig-38, sup-37, T28B11.1, mab-20, kal-1, K09F5.6, unc-73, sdn-1, hmp-1, ncx-3, xpo-1, M02E1.1, gpb-1, unc-16,
lgg-2, lin-66, gei-4, baz-2, fkh-7, F38B7.3, aat-3, cst-1, spat-3, nhl-3, epc-1, nhr-49, syd-2, pkn-1, magi-1, hst-3.2, F19C6.2, olrn-1, C05E11.3, F33E2.5, ogt-1, mig-2, toe-4, miz-1, B0228.6,
ebax-1, lin-59, bet-2, hil-3, mig-13, sup-26, cdc-25.2, toca-1, csk-1, jmjd-2, dip-2, skr-21, K10C3.4, egrh-1, F59C12.3, cnt-2, his-72, F53B3.5, mig-10, ZC443.3, asd-1, F53C3.5, zag-1, ceh-6, egl-27,
nhr-4, snx-27, Y44A6C.1, myrf-2, inx-3, wnk-1, C24A8.6, vab-3, scd-1, ksr-1, dsh-1, F58D5.5, grk-1, hmg-1.2, R04E5.8, rig-1, T28B8.1, F26F12.3, bet-1, fmil-1, Y52B11A.4, unc-108, ptp-3, cam-1, cls-3,
pqn-53, efn-4, lgl-1, ncam-1, mnk-1, madd-2, atg-18, mtm-3, M163.1, cht-1, ceh-20, daf-5, ain-2, F10E7.9, F20C5.6, lin-28, plx-2, vab-15, tam-1, ceh-58, let-526, dlg-1, memo-1, B0250.12, sma-9,
dpy-27, soem-1, F18C5.10, daf-1, daf-19, igcm-3, F46H5.4, flcn-1, swan-2, chdp-1, unc-2, ddr-2, C33D9.5, cdc-14, sqst-1, swsn-7, C14A11.2, pbrm-1, let-60, F52D10.2, sli-1, frm-7, W03G11.4, nhr-46, mbk-2,
coh-1, pxd-1, nosr-1, chd-7, C16H3.3, epn-1, pmk-2, F48F7.6, nra-3, F54C8.6, ldb-1, sor-1, gsp-2, Y54G2A.26, nlr-1, ten-1, unc-84, cbp-1, cap-1, T09B4.5, zfp-1, ttyh-1, ags-3, sax-1, nhr-20
